Compounds and their targets, DGIdb
Organism: Homo sapiens

BMS-509744: YES1 (DTC); ITK (inhibitor; GuideToPharmacology)
GW775608X: YES1 (DTC); MAPK14 (DTC)
COMPOUND 27 [PMID: 24900635]: YES1 (DTC); RIPK1 (inhibitor; GuideToPharmacology)
RAC-NUTLIN-3: YES1 (DTC); VDR (DTC)
TTFB: ZACN (modulator; GuideToPharmacology)
TRIDOLGOSIR: ZAP70 (DTC); LCK (DTC); LAT (DTC)
US8546370, 11: ZAP70 (TTD)
US8546370, 17: ZAP70 (TTD)
US8546370, 102: ZAP70 (TTD)
SALINOMYCIN: ZEB1 (CIViC)
PCL-016: ZNF501 (TTD)
Tricyclic heterocycle derivative 3: ZUP1 (TTD)
Azepan-4-one derivative 1: ZUP1 (TTD)
PMID26077642-Compound-Figure3G: ZUP1 (TTD)
PMID26077642-Compound-Figure3H: ZUP1 (TTD)
Azepan-4-one derivative 2: ZUP1 (TTD)
ASP-3291: mCR (TTD)
